# transmembrane protein transporter activity

Organism: Dictyostelium discoideum
Source: Gene Ontology annotations
Aspect: molecular function
Evidence codes: IBA biological aspect of ancestor; IEA electronic annotation; ISS sequence or structural similarity

Enables the transfer of a protein from one side of a membrane to the other.

Genes annotated directly (8):
- bcs1lA (mitochondrial ATPase): enables, ISS
- bcs1lB (mitochondrial ATPase): enables, ISS
- DDB_G0283865 (hypothetical protein): enables, IBA
- DDB_G0286541 (hypothetical protein): enables, IBA
- sec61a (SecY family protein): enables, IBA
- sec61g (protein transport protein SEC61 gamma subunit): enables, IEA; IBA
- timm17 (mitochondrial import inner membrane translocase subunit 17): contributes to, IBA
- tom40 (mitochondrial porin): enables, IEA; IBA

Further genes annotated to more specific terms (1):
- tom7 (translocase of outer mitochondrial membrane)

Identifier: GO:0008320
Synonyms: protein transmembrane transporter activity
Parent terms: is a macromolecule transmembrane transporter activity; is a protein transporter activity
Child terms with annotated genes: protein-transporting ATPase activity (2)
